Disease: hereditary spastic paraplegia 87
Species: Danio rerio
Database: Alliance of Genome Resources disease annotations
Description: A hereditary spastic paraplegia characterized by infantile or early childhood onset of lower limb spasticity that has material basis in homozygous or compound heterozygous mutation in the TMEM63C gene on chromosome 14q24.3.
Identifier: DOID:0070456
Synonyms: autosomal recessive spastic paraplegia 87; SPG87
Parent terms: is a autosomal recessive disease; is a hereditary spastic paraplegia
Evidence codes: IEA electronic annotation

Associated genes (1):
- tmem63c (transmembrane protein 63C): implicated via orthology, IEA based on TMEM63C (Hsa)
